nuclear mRNA surveillance of mRNA 3'-end processing
Candidozyma auris, Gene Ontology annotations

The set of processes involved in identifying and degrading mRNAs with incorrectly formed 3'-ends within the nucleus.

Identifier: GO:0071031
Synonyms: nuclear mRNA catabolic process of mRNA with aberrant 3'-ends; nuclear mRNA quality control of mRNAs with aberrant 3'-ends
Parent terms: is a nuclear mRNA surveillance
Aspect: biological process
Evidence codes: IEA electronic annotation

Genes annotated directly (2):
- B9J08_001396: acts upstream of or within, IEA
- B9J08_003915: acts upstream of or within, IEA
